Overbite
Homo sapiens, Harmonizome dataset DisGeNET Gene-Disease Associations

Maxillary teeth cover the mandibular teeth when biting to an increased degree. (Human Phenotype Ontology, HP_0011094)

Link: https://www.disgenet.org/browser/0/1/0/C1305740
Set type: disease
Association: gene-disease associations curated from genetic association studies
Measurement: genetic association by data aggregation from genome-wide association and other genetic association studies

Genes (13):
ASXL3, IRF2BPL, GJB2, TRIM8, EYA1, SNAI1, SIX1, ALKBH8, SOX11, NR1I2, EP300, JTB, SPART
